Transcription factor: KMT2B (lysine methyltransferase 2B)
Species: Homo sapiens
Database: ChEA3 tissue library, circulatory
Content: genes co-expressed with the factor in samples of this tissue

Co-expressed genes (300):
SETD1A, DENND4B, ATN1, ATXN2L, PRR12, CNOT3, PRRC2A, LRCH4, PTPN23, CSNK1D, CHERP, FBRS, SYMPK, MED15, ARHGAP23, ZNF512B, SETD1B, PCGF2, CCDC97, RAI1, SRRM2, POM121, ZC3H3, NCOR2, MBD6,
MGRN1, CRAMP1, ZMIZ2, ZNF142, FBRSL1, CIC, CASKIN2, GTPBP1, RNF44, BAZ2A, MTSS2, CRTC2, STRN4, ZNF316, BICRA, SP2, FAM193A, RIPOR1, PXN, POM121C, PEAR1, RELA, FHIP2B, ZNF865, TBKBP1,
RANBP10, SRCAP, ATG2A, PNPLA2, BAHD1, PRKD2, CLCN7, RAPGEFL1, SF1, ZNF592, PRMT2IP, AC255361.1, MAU2, CIZ1, SIN3B, PPP6R1, TBC1D10B, CLDN15, SCAF1, ZNF628, MARK2, RP11-384K6.6, MLXIP, MAP2K7, CC2D1A,
ULK1, BAG6, HDAC10, HDAC7, REXO1, RAVER1, ENG, WIZ, INF2, MED25, BAHCC1, GGA3, SAP130, CAMTA2, ZDHHC8, ZC3H18, SPPL2B, KMT2D, TSC2, PRCC, NDOR1, MARK4, NAA60, ZNF598, BRPF3,
GSK3A, CLASRP, PRRC2B, RARA, PRR14, SAFB2, CHKB-CPT1B, ZYX, RFX1, TMEM94, LTB4R2, NLGN3, TEPSIN, HOXA4, KCTD13, COL18A1, CAPN15, GIT1, INPP5E, MEF2D, GRINA, TAF1C, BCORL1, MAN2A2, EP400,
ANKRD11, SCAMP4, PITPNM2, PLAGL2, FOXP4, REPIN1, EPHA2, MAML1, MEN1, TGFB1, DOT1L, GATA2, PCNX3, LRSAM1, MINK1, PHF8, SLC9A1, ORAI1, ADGRG1, SNAPC4, ZNF319, PML, CPSF7, HSF1, TNRC18,
AP5Z1, KAT2A, ZSWIM8, AKAP17A, UPF1, PELP1, GIGYF1, TMEM259, TTYH3, EPN1, NHSL3, ZNF384, AP3D1, ARHGEF1, RAB11FIP3, ARID1A, TICAM1, IL4I1, NAPA, SH2B1, RERE, FRS3, LENG8, HGFAC, UNK,
KDM2A, UBQLN4, MLLT6, ZNF385A, ENTREP3, SLC26A11, KHSRP, OVGP1, SGSH, ANAPC2, PIEZO1, HPS1, EPN2, CARM1, FIZ1, ACIN1, COASY, DUSP8P5, LTBP3, XAB2, SCAF4, CEL, C19orf47, ARHGAP17, DOCK6,
PRICKLE3, SF3A2, SKI, DNM2, VPS37C, ATP6AP1, CBARP, SAMD14, BRD2, KCND1, CREBBP, SHISA5, CASC3, ZSWIM9, CLSTN3, CSK, GAK, CPSF1, ZNF213, ATP13A1, COL27A1, NPRL3, SUPT5H, PATZ1, SMARCA4,
EML3, ZNF444, GRK2, GDF15, WDTC1, ERF, ATP6V0C, ZFP41, RAB11B, PHF12, TOLLIP, NECTIN2, MBOAT7, GET4, RP11-274B21.3, PTBP1, CCDC154, SH3GL1, DCAF15, ULK3, ZNF276, RPH3AL, CRTC1, NCOA6, ZC3H7B,
DAB2IP, ARHGAP39, SLC12A9, PYY2, HSPG2, SELENON, DGKZ, CLPTM1, MED24, MLLT1, MED16, NKIRAS2, RP11-274B21.2, AOC2, TAB1, RNPEPL1, DUSP8, DLGAP4, RPAP1, PITPNA, RP4-583P15.15, PPP1R12C, FBXO10, SHANK3, RAPGEF1,
INTS15, ZNF777, SPHK2, TMEM86B, CEP170B, NFATC1, DOK3, CTDNEP1, WBP2, WDR24, SAP25, MVB12B, PIP5K1C, VPS9D1, AGAP6, AP5B1, MAPK7, CDH24, MTA1, ZNF710, SHFL, SLC12A7, SLC9A5, HNRNPUL1, GRN
